Gene list: SM(d18:0/22:1)
Species: Homo sapiens
Database: Harmonizome dataset MW Enzyme Metabolite Associations
Link: https://www.kegg.jp/entry/C00550
Set type: metabolite
Association: protein-metabolite associations from low-throughput or high-throughput metabolomics studies
Measurement: association by data aggregation

Genes (7):
- ENPP7 (ectonucleotide pyrophosphatase/phosphodiesterase 7)
- SGMS1 (sphingomyelin synthase 1)
- SGMS2 (sphingomyelin synthase 2)
- SMPD1 (sphingomyelin phosphodiesterase 1)
- SMPD2 (sphingomyelin phosphodiesterase 2)
- SMPD3 (sphingomyelin phosphodiesterase 3)
- SMPD4 (sphingomyelin phosphodiesterase 4)
